# Oliver-McFarlane syndrome

Organism: Mus musculus
Source: Alliance of Genome Resources disease annotations
Evidence codes: IEA electronic annotation

A syndrome characterized by trichomegaly, severe chorioretinal atrophy and multiple pituitary hormone deficiencies that has material basis in homozygous or compound heterozygous mutation in PNPLA6 on 19p13.2.

Associated genes (2):
- Pnpla6 (patatin-like phospholipase domain containing 6): implicated via orthology, IEA based on PNPLA6 (Hsa), sws (Dme)
- Pnpla7 (patatin-like phospholipase domain containing 7): implicated via orthology, IEA based on sws (Dme)

Identifier: DOID:0111271
Synonyms: congenital trichomegaly, pigmentary retinal degeneration, and short stature; long eyelashes-intellectual disability syndrome; long eyelashes, mental retardation; long eyelashes with mental retardation; OMCS; trichomegaly, pigmentary retina degeneration, dwarfism
Parent terms: is a autosomal recessive disease; is a ptosis; is a retinitis pigmentosa; is a intellectual disability; is a syndrome; is a hypertrichosis; is a Dwarfism; is a Developmental Disabilities
